Organism: Homo sapiens
Source: Harmonizome dataset Rummagene Transcription Factor Associations 2026
Set type: transcription factor
Association: gene-transcription factor associations from automated text-mining of biomedical literature
Measurement: association by text-mining

Genes (60):
REC8 MIPOL1 SDR39U1 HEATR5A FAM177A1 MIS18BP1 CIDEB SEC23A NEDD8 FBXO33 CFL2 NOP9 STRN3 TINF2 NUBPL TM9SF1 AKAP6 SCFD1 SRP54 DTD2 COCH RALGAPA1 BAZ1A MBIP TRAPPC6B
RABGGTA BRMS1L DORIP1 TGM1 SPTSSA FKBP3 IPO4 AP4S1 KLHL28 HECTD1 RPS29 PRORP PNN ARHGAP5 FOXA1 PRPF39 PPP2R3C KHNYN MIA2 NFKBIA G2E3 LTB4R INSM2 PSMA6 EAPP
DHRS1 PRKD1 GEMIN2 PAX9 GMPR2 SLC25A21 TOGARAM1 FANCM CHMP4A SNX6

Set: PMC12079334-ADVS-12-2501734-s002.pdf-140-ENSG00000213928_IRF9
Study: PMC12079334
